Gene list: mitochondrion morphogenesis (GO:0070584)
Species: Drosophila melanogaster
Database: FlyEnrichr library GO Biological Process 2018
Set type: genes annotated to a Gene Ontology biological process

Genes (10):
- Mitofilin (mitofilin)
- Opa1 (Optic atrophy 1)
- Marf (Mitochondrial assembly regulatory factor)
- prel (preli-like)
- heix (heixuedian)
- Hsc70-5 (Heat shock protein 70 cognate 5)
- Pmi (Pmi)
- Miga (Mitoguardin)
- Slimp (Seryl-tRNA synthetase-like insect mitochondrial protein)
- Letm1 (Leucine zipper and EF-hand containing transmembrane protein 1)
